Structure: ABalpappa
Species: Caenorhabditis elegans
Database: WormBase anatomy annotations
Description: embryonic cell
Identifier: WBbt:0005924
Parent terms: is a embryonic cell

Genes expressed here (6):
- egl-18 (Putative transcription factor egl-18): WBPaper00004833
- hcp-3 (Histone H3-like centromeric protein hcp-3): uncertain, WBPaper00005281
- hlh-2 (Helix-loop-helix protein hlh-2): WBPaper00002826
- elt-6 (Transcription factor elt-6): WBPaper00040986; WBPaper00004833
- pha-4 (Defective pharyngeal development protein 4): WBPaper00040986; WBPaper00031983
- pes-1 (Forkhead box protein pes-1): WBPaper00001926

Genes expressed here: WBPaper00040986 (24):
- dhhc-10 (Palmitoyltransferase)
- eef-1A.1 (Elongation factor 1-alpha)
- alr-1 (Homeobox ARX homolog alr-1)
- ceh-6 (Homeobox protein ceh-6)
- sup-37 (C2H2-type domain-containing protein)
- saeg-2 (Suppressor of activated egl-4 protein 2)
- die-1 (C2H2-type domain-containing protein)
- ceh-21 (Homeobox protein ceh-21)
- attf-4 (AT hook-containing protein attf-4)
- lin-26 (Transcription factor lin-26)
- zip-8 (bZIP transcription factor 8)
- ceh-41 (Homeobox domain-containing protein)
- hlh-3 (Helix-loop-helix protein 3)
- ceh-36 (Homeobox protein ceh-36)
- myrf-2 (Myelin regulatory factor homolog 2, N-terminal)
- C25D7.10 (TPT domain-containing protein)
- dsl-1 (Delta-like protein dsl-1)
- fkh-4 (Forkhead box protein fkh-4)
- egl-27 (Egg-laying defective protein 27;GATA-type domain-containing protein)
- eor-1 (C2H2-type domain-containing protein;Zinc finger protein)
- T22C8.3 (C2H2-type domain-containing protein)
- pbrm-1 (Bromo domain-containing protein;HMG box domain-containing protein)
- swsn-7 (ARID domain-containing protein;SWI/SNF chromatin remodeling complex subunit swsn-7)
- cdc-5L (Cell division cycle 5-like protein)
